Organism: Rattus norvegicus
Source: Gene Ontology annotations
Aspect: molecular function
Evidence codes: IPI physical interaction

Genes annotated directly (1):
- Dlg4 (discs large MAGUK scaffold protein 4): enables, IPI with P2ry1 (occurs in cerebral cortex) PMID:20847060

GO term: P2Y1 nucleotide receptor binding
Binding to a P2Y1 nucleotide receptor.
Identifier: GO:0031812
Parent terms: is a G protein-coupled nucleotide receptor binding
